positive regulation of transcription elongation from rna polymerase ii promoter
Homo sapiens, Harmonizome dataset GO Biological Process Annotations

Any process that activates or increases the frequency, rate or extent of transcription elongation, the extension of an RNA molecule after transcription initiation and promoter clearance by the addition of ribonucleotides, catalyzed by RNA polymerase II. (Gene Ontology, GO_0032968)

Link: http://amigo.geneontology.org/amigo/term/GO:0032968
Set type: biological process
Association: gene-biological process associations from curated gene annotations
Measurement: association by literature curation

Genes (14):
BRD4, CDC73, CTR9, DAB2, EAPP, ELL, ELOC, GTF2F1, LEO1, MAP2K1, PAF1, RTF1, SKIC8, SUPT6H
